Gene list: lymphomaderived
Species: Homo sapiens
Database: Harmonizome dataset GeneRIF Biological Term Annotations
Set type: biological term
Association: gene-biological term associations from literature-supported statements describing functions of genes
Measurement: association by literature curation

Genes (13):
HAVCR2 CFLAR BIK BCL6 ATM PIK3R1 STAT3 ALOX15 TGFB1 FAS TCL1A STAT5A PRKCH
